Organism: Danio rerio
Source: Gene Ontology annotations
Aspect: biological process
Evidence codes: IBA biological aspect of ancestor; IEA electronic annotation; IGI genetic interaction; IMP mutant phenotype; ISS sequence or structural similarity

Genes annotated directly (21):
- amotl2a (angiomotin like 2a): acts upstream of or within, IMP PMID:17293535
- dla (deltaA): acts upstream of or within, IMP PMID:15366005
- fgf3 (fibroblast growth factor 3): acts upstream of or within, IGI with ZFIN:ZDB-GENO-000731-1 PMID:16873584
- fgf8a (fibroblast growth factor 8a): acts upstream of or within, IGI with ZFIN:ZDB-GENO-000731-1 PMID:16873584
- kat6a (lysine acetyltransferase 6A): acts upstream of or within, IMP PMID:16759393
- lhx1a (LIM homeobox 1a): involved in, ISS
- mafba (MAF bZIP transcription factor Ba): acts upstream of or within, IMP PMID:15366005
- meis1b (Meis homeobox 1 b): acts upstream of or within, IMP PMID:20809932
- mib1 (MIB E3 ubiquitin protein ligase 1): acts upstream of or within, IMP PMID:15366005
- mixl1 (Mix paired-like homeobox): acts upstream of or within, IMP PMID:12889061
- pou5f3 (POU domain, class 5, transcription factor 3): acts upstream of or within, IMP PMID:11861475; IMP PMID:15366005
- ripply1 (ripply transcriptional repressor 1): acts upstream of or within, IMP PMID:16326386 | involved in, IBA
- rpgrip1l (RPGRIP1 like): acts upstream of or within, IMP PMID:19430481
- smad1 (SMAD family member 1): involved in, IMP PMID:10590480; ISS; IEA
- smad2 (SMAD family member 2): involved in, IMP PMID:10767528; IEA
- smad5 (SMAD family member 5): acts upstream of or within, IMP PMID:20809932 | involved in, IMP PMID:10207140; IMP PMID:10590480; IEA
- smad9 (SMAD family member 9): involved in, IEA
- smo (smoothened, frizzled class receptor): acts upstream of or within, IMP PMID:12889061
- tbpl2 (TATA box binding protein like 2): involved in, IMP PMID:15062100
- tcf7l1b (transcription factor 7 like 1b): acts upstream of or within, IMP PMID:15366005
- wnt8a (wingless-type MMTV integration site family, member 8a): involved in, IEA

Genes annotated directly: involved in, IBA (4):
cdx4, meis2a, ripply2, ripply3

Further genes annotated to more specific terms (28):
- fn1a (fibronectin 1a)
- ptprub (protein tyrosine phosphatase receptor type Ub)
- tdrd6b (tudor domain containing 6b)
- ctnnb1 (catenin beta 1)
- hwa (huluwa)
- buc (bucky ball)
- tdrd7a (tudor domain containing 7 a)
- myhz1.1 (myosin, heavy polypeptide 1.1, skeletal muscle)
- prrc1 (proline-rich coiled-coil 1)
- tdrd1 (tudor domain containing 1)
- dlc (deltaC)
- tbxta (T-box transcription factor Ta)
- chuk (component of inhibitor of nuclear factor kappa B kinase complex)
- dctn2 (dynactin subunit 2)
- adnpb (activity dependent neuroprotector homeobox b)
- tdrd15 (tudor domain containing 15)
- tdrd7b (tudor domain containing 7 b)
- her7 (hairy and enhancer of split related-7)
- tdrd6a (tudor domain containing 6a)
- cactin (cactin)
- tdrd5 (tudor domain containing 5)
- pum1 (pumilio RNA-binding family member 1)
- lbx2 (ladybird homeobox 2)
- adar (adenosine deaminase RNA specific)
- pld6 (phospholipase D family, member 6)
- stk31 (serine/threonine kinase 31)
- rap1b (RAP1B, member of RAS oncogene family)
- foxh1 (forkhead box H1)

GO term: embryonic pattern specification
The process that results in the patterns of cell differentiation that will arise in an embryo.
Identifier: GO:0009880
Parent terms: is a pattern specification process; part of embryo development
Child terms with annotated genes: embryonic axis specification (23); somite specification (9); blastoderm segmentation (14)
